Organism: Drosophila melanogaster
Source: Gene Ontology annotations
Aspect: molecular function
Evidence codes: ISS sequence or structural similarity

Genes annotated directly (1):
- Cyp12d1-d (Cytochrome P450 12d1 distal): enables, ISS

GO term: 1-alpha,25-dihydroxyvitamin D3 24-hydroxylase activity
Catalysis of the hydroxylation of C-24 of 1-alpha,25-hydroxycholecalciferol (25-hydroxyvitamin D3; calcitriol).
Identifier: GO:0030342
Synonyms: 1,25-(OH)2D3 24-hydroxylase activity; calcitriol 24-hydroxylase activity
Parent terms: is a vitamin D 24-hydroxylase activity
